Organism: Mus musculus
Source: Mouse Genome Informatics, Mammalian Phenotype annotations of single-gene genotypes

Genes whose perturbation gives this phenotype (4):
- Alm: Alm/Alm<+> PMID:3209064
- Cm (coloboma deletion region): Cm/+ PMID:7283170
- Gnpat (glyceronephosphate O-acyltransferase): Gnpat<tm1Just>/Gnpat<tm1Just> PMID:12874108
- Idc (iris dysplasia with cataract): Idc/Idc<+> PMID:3209064

Phenotype: lenticonus
a conical bulging of the lens capsule and the underlying cortex of the eye
Identifier: MP:0002794
Parent terms: is a abnormal eye development; is a abnormal lens morphology
